Alphapapillomavirus 7 E2 protein (gene: E2)
Homo sapiens, Enrichr library Virus-Host PPI P-HIPSTer 2020

Set type: human proteins that interact, or are predicted to interact, with a virus or viral protein
Resource: http://phipster.org/

Genes (27):
ARHGEF4, ATM, BAG3, BRD4, CDK2, CSNK2A1, CTNNB1, FN1, GRB2, GSK3B, HSP90AA1, LRRK2, PCNA, RB1, RBL1, RBL2, SFN, SRC, STAT1, STAT3, TRIB3, YWHAB, YWHAE, YWHAG, YWHAH,
YWHAQ, YWHAZ
